Organism: Homo sapiens
Source: miEAA, GO Annotations indirect mature

microRNAs (1):
- hsa-miR-335-5p

microRNA set: calcidiol binding (GO:1902118)
